microRNA set: congestive heart failure
Species: Mus musculus
Database: miEAA, MNDR mature

microRNAs (3):
- mmu-miR-21a-5p
- mmu-miR-133a-3p
- mmu-miR-1a-3p
